# GABPA_MCF-7_hg19_1 (part 3 of 3)

Organism: Homo sapiens
Source: Harmonizome dataset ENCODE Transcription Factor Binding Site Profiles
Set type: transcription factor binding site profile
Association: gene-transcription factor binding site profile associations by binding of transcription factor near transcription start site of gene in cell line
Measurement: transcription factor DNA-binding by ChIP-seq

Genes, continued:
RNF170, RNF181, RNF185, RNF19A, RNF20, RNF207, RNF213, RNF214, RNF216, RNF216P1, RNF25, RNF31, RNF32, RNF32-DT, RNF34, RNF38, RNF4, RNF40, RNF41, RNF43, RNF44, RNF5P1, RNF6, RNF7, RNFT2,
RNGTT, RNH1, RNLS, RNMT, RNPEP, RNPS1, RNU11, RNU12, RNU4ATAC, RNU6ATAC, RO60, ROMO1, RP9, RPA2, RPAIN, RPAP1, RPE, RPF1, RPF2, RPGR, RPIA, RPL10, RPL11, RPL12, RPL13,
RPL13A, RPL13AP5, RPL15, RPL17, RPL17-C18orf32, RPL18, RPL18A, RPL19, RPL21, RPL21P28, RPL22L1, RPL23, RPL23AP53, RPL24, RPL26, RPL26L1, RPL27, RPL27A, RPL28, RPL29, RPL3, RPL30, RPL31, RPL32, RPL32P3,
RPL34, RPL35, RPL35A, RPL36, RPL36A, RPL36A-HNRNPH2, RPL36AL, RPL37, RPL37A, RPL38, RPL39, RPL39L, RPL4, RPL41, RPL6, RPL7, RPL7A, RPL7L1, RPL8, RPLP0, RPLP1, RPLP2, RPN2, RPP14, RPP25,
RPP38, RPP38-DT, RPP40, RPPH1, RPRD1A, RPRD1B, RPRD2, RPS10, RPS10-NUDT3, RPS10P7, RPS11, RPS12, RPS13, RPS14, RPS15, RPS16, RPS17, RPS19, RPS19BP1, RPS2, RPS20, RPS21, RPS23, RPS25, RPS26,
RPS27, RPS27A, RPS27L, RPS29, RPS3, RPS3A, RPS4X, RPS5, RPS6, RPS6KA3, RPS6KB2, RPS6KC1, RPS7, RPS9, RPSA, RPUSD1, RPUSD3, RRAGA, RRAS, RRBP1, RREB1, RRM1, RRM2B, RRN3, RRP12,
RRP15, RRP36, RRP8, RRP9, RRS1, RSAD1, RSBN1, RSF1, RSL1D1, RSL24D1, RSPH1, RSPH3, RSPRY1, RSRC2, RSRP1, RTCA, RTEL1, RTEL1-TNFRSF6B, RTF2, RTKN2, RTL10, RTL6, RTL8C, RTN4, RTRAF,
RTTN, RUFY1, RUNDC1, RUSC1-AS1, RUSF1, RUVBL1, RUVBL2, RWDD1, RWDD2A, RWDD2B, RWDD3, RWDD4, RXFP4, RXYLT1, RYK, S100A10, S100A11, S100A13, S100A2, S100PBP, SAAL1, SACK1G, SACK1H, SACM1L, SAE1,
SAMD10, SAMD15, SAMD4B, SAMD8, SAMM50, SAMTOR, SAP130, SAP30BP, SAP30L, SAPCD2, SAR1A, SAR1B, SARAF, SARNP, SARS1, SARS2, SART1, SART3, SASS6, SAT1, SAV1, SAXO2, SAXO6, SBDS, SBDSP1,
SBNO2, SC5D, SCAF1, SCAF8, SCAMP1, SCAMP3, SCAMP4, SCAND1, SCAND2P, SCAND3, SCARNA13, SCARNA16, SCARNA2, SCFD1, SCFD2, SCLT1, SCLY, SCML1, SCN1B, SCNM1, SCO1, SCO2, SCRIB, SCRN2, SCRN3,
SCYL2, SCYL3, SDAD1, SDC1, SDC2, SDCCAG8, SDE2, SDF2, SDF2L1, SDF4, SDHAF1, SDHAF2, SDHB, SDHC, SDHD, SDR39U1, SDR42E1, SDSL, SEC11A, SEC13, SEC14L1, SEC16A, SEC22B, SEC23A, SEC23B,
SEC23IP, SEC24A, SEC24B, SEC24B-AS1, SEC24C, SEC31A, SEC61A1, SEC61G, SECISBP2, SEH1L, SEL1L, SELENOH, SELENOI, SELENOK, SELENON, SELENOO, SELENOS, SEM1, SEMA3B, SEMA3C, SEMA4B, SEMA4C, SEMA6A, SENP1, SENP2,
SENP3, SENP3-EIF4A1, SENP5, SENP7, SEPHS2, SEPSECS, SEPTIN10, SEPTIN2, SEPTIN7, SEPTIN7P2, SERBP1, SERF2, SERGEF, SERINC1, SERINC3, SERINC4, SERINC5, SERP1, SERPINA1, SERPINA3, SERPINB1, SERPINB6, SERPINB8, SERPINH1, SERPINI1,
SESN1, SETD1A, SETD3, SETD4, SETD5, SETD6, SETD7, SETD9, SETDB1, SETDB2, SETX, SEZ6L2, SF1, SF3A1, SF3A2, SF3A3, SF3B1, SF3B2, SF3B3, SF3B4, SF3B5, SF3B6, SFI1, SFSWAP, SFT2D1,
SFT2D3, SGMS1, SGO1, SGO2, SGPP1, SGSH, SGSM2, SGTA, SH2B1, SH2B2, SH2B3, SH2D3A, SH2D4B, SH3BP5L, SH3GL1, SH3GLB1, SHARPIN, SHB, SHC1, SHISA5, SHISA9, SHKBP1, SHLD1, SHOC2, SHPK,
SHQ1, SHTN1, SIAH2, SIKE1, SIN3A, SIPA1L3, SIRAL2, SIRT1, SIRT2, SIRT3, SIRT6, SIRT7, SIVA1, SIX2, SIX5, SKA1, SKA2, SKAP1, SKI, SKIC8, SKIL, SKP2, SLAIN2, SLBP, SLC10A3,
SLC12A2, SLC12A9, SLC15A4, SLC16A13, SLC16A6, SLC1A5, SLC20A2, SLC22A15, SLC22A17, SLC25A11, SLC25A13, SLC25A14, SLC25A15, SLC25A16, SLC25A17, SLC25A19, SLC25A20, SLC25A21, SLC25A24, SLC25A25, SLC25A28, SLC25A3, SLC25A32, SLC25A38, SLC25A40,
SLC25A42, SLC25A44, SLC25A45, SLC25A46, SLC25A5, SLC25A5-AS1, SLC25A53, SLC25A6, SLC26A11, SLC26A2, SLC27A3, SLC27A4, SLC29A2, SLC30A5, SLC30A6, SLC30A7, SLC30A9, SLC31A1, SLC33A1, SLC33A2, SLC35A1, SLC35A2, SLC35A3, SLC35A4, SLC35A5,
SLC35B1, SLC35B2, SLC35B3, SLC35B4, SLC35C1, SLC35D2, SLC35E1, SLC35E3, SLC35F5, SLC35F6, SLC35H1, SLC37A3, SLC38A10, SLC38A12, SLC38A6, SLC38A9, SLC39A1, SLC39A13, SLC39A3, SLC39A6, SLC39A9, SLC41A1, SLC43A2, SLC44A1, SLC45A4,
SLC49A4, SLC4A1AP, SLC4A2, SLC50A1, SLC52A2, SLC52A3, SLC5A6, SLC60A2, SLC66A1LP, SLC67A1-AS, SLC67A2, SLC6A6, SLC71A2, SLC71A3P, SLC75A1, SLC7A6OS, SLC9A1, SLC9A8, SLC9B1, SLCO4A1, SLEAR, SLF1, SLF2, SLFN5, SLIRP,
SLIRP-OT1, SLMO2-ATP5E, SLTM, SLU7, SLX4, SLX4IP, SLX9, SMAD2, SMAD4, SMAD5, SMAP1, SMAP2, SMARCA2, SMARCA4, SMARCA5, SMARCAD1, SMARCAL1, SMARCC1, SMARCC2, SMARCD1, SMARCD2, SMARCE1, SMC1A, SMC2, SMC4,
SMC5, SMC6, SMCHD1, SMCR8, SMG5, SMG7, SMG7-AS1, SMG8, SMIM11, SMIM12, SMIM14, SMIM15, SMIM19, SMIM20, SMIM26, SMIM29, SMIM7, SMNDC1, SMPD1, SMPD4, SMPDL3A, SMS, SMU1, SMUG1, SMYD2,
SNAI1, SNAP23, SNAP29, SNAP47, SNAPC1, SNAPC4, SNAPC5, SNAPIN, SND1, SNF8, SNHG10, SNHG11, SNHG12, SNHG15, SNHG20, SNHG3, SNHG6, SNHG8, SNHG9, SNIP1, SNORA11B, SNORA13, SNORA14B, SNORA16A, SNORA21,
SNORA24, SNORA26, SNORA3A, SNORA44, SNORA48, SNORA57, SNORA6, SNORA64, SNORA67, SNORA71D, SNORA71E, SNORA78, SNORA7A, SNORA84, SNORA9, SNORD101, SNORD105, SNORD12B, SNORD12C, SNORD15A, SNORD18A, SNORD2, SNORD24, SNORD35B, SNORD36B,
SNORD43, SNORD54, SNORD58A, SNORD58B, SNORD59A, SNORD60, SNORD61, SNORD68, SNORD74, SNORD75, SNORD76, SNORD95, SNRNP200, SNRNP27, SNRNP35, SNRNP40, SNRNP70, SNRPA, SNRPA1, SNRPB, SNRPB2, SNRPC, SNRPD1, SNRPD2, SNRPD3,
SNRPE, SNRPG, SNTB2, SNU13, SNUPN, SNW1, SNX1, SNX10, SNX11, SNX14, SNX15, SNX16, SNX17, SNX19, SNX29, SNX3, SNX30, SNX5, SOCS2, SOCS4, SOCS5, SOCS7, SON, SORBS1, SORT1,
SOS2, SOWAHB, SOWAHC, SOX9, SP1, SP110, SP140L, SP2, SP3, SP4, SPA17, SPACA5, SPAG17, SPAG4, SPAG7, SPAG8, SPAG9, SPAST, SPATA17, SPATA2, SPATA24, SPATA2L, SPATA33, SPC25, SPCS1,
SPCS3, SPDL1, SPG11, SPHK2, SPICE1, SPIDR, SPIN2B, SPIN3, SPINDOC, SPINT1, SPINT2, SPNS1, SPOP, SPOPL, SPOUT1, SPPL2A, SPPL3, SPR, SPRED1, SPRED2, SPRING1, SPRY2, SPRYD3, SPRYD4, SPSB2,
SPSB3, SPTBN2, SPTLC1, SPTLC2, SPTSSB, SPTY2D1, SQSTM1, SRA1, SRBD1, SRC, SRCAP, SRD5A1, SREK1, SREK1IP1, SRFBP1, SRGAP1, SRI, SRM, SRP14, SRP19, SRP54, SRP72, SRPK2, SRPRA, SRRD,
SRRM2, SRRT, SRSF1, SRSF2, SRSF3, SRSF4, SRSF5, SRSF7, SRSF8, SRSF9, SS18, SS18L1, SSB, SSBP1, SSBP4, SSH3, SSNA1, SSR1, SSR2, SSR3, SSR4, SSRP1, SSU72, ST13, ST20,
ST20-AS1, ST20-MTHFS, ST3GAL1, ST3GAL2, ST3GAL5, ST6GALNAC2, ST6GALNAC6, ST7L, STAG1, STAG3L4, STAM2, STAMBP, STAMBPL1, STAP2, STARD10, STARD3, STARD3NL, STARD7, STAT1, STAT2, STAT3, STAT6, STAU1, STBD1, STC2,
STEEP1, STIL, STING1, STIP1, STK10, STK11, STK11IP, STK16, STK25, STK36, STK38L, STK4, STK40, STKLD1, STMN3, STMP1, STN1, STOM, STOML1, STOML2, STPG1, STPG2, STRA13, STRADA, STRADB,
STRAP, STRIP1, STRN, STT3A, STT3B, STUB1, STX10, STX12, STX16, STX16-NPEPL1, STX17, STX18, STX19, STX4, STX5, STX6, STX8, STXBP3, STXBP5, STYX, STYXL1, SUB1, SUCLG2, SUDS3, SUFU,
SUGCT, SUGP1, SUGP2, SUGT1, SUGT1P3, SUMO1, SUPT16H, SUPT20H, SUPT3H, SUPT4H1, SUPT5H, SUPT6H, SUPT7L, SURF1, SURF2, SURF4, SURF6, SUV39H2, SVIL, SVIP, SVOP, SWSAP1, SWT1, SYAP1, SYCE3,
SYCP2, SYF2, SYK, SYMPK, SYNCRIP, SYNGAP1, SYNJ1, SYNJ2BP, SYNJ2BP-COX16, SYNRG, SYPL1, SYS1, SYS1-DBNDD2, SYT11, SYT12, SYT7, SYVN1, SZRD1, SZT2, TAB2, TAB3, TACC3, TACO1, TACSTD2, TADA1,
TADA3, TAF1, TAF10, TAF11, TAF12, TAF13, TAF1A, TAF1B, TAF1C, TAF1D, TAF2, TAF3, TAF5, TAF5L, TAF6L, TAF7, TAF8, TAF9, TAFA3, TAFAZZIN, TAMM41, TANGO6, TAOK2, TAPBPL, TARBP2,
TARS1, TARS2, TASOR, TASOR2, TASP1, TATDN1, TATDN3, TAX1BP1, TBC1D10B, TBC1D12, TBC1D13, TBC1D14, TBC1D15, TBC1D16, TBC1D17, TBC1D19, TBC1D2, TBC1D22A, TBC1D23, TBC1D31, TBC1D5, TBC1D7, TBC1D8, TBC1D9, TBCB,
TBCC, TBCCD1, TBCE, TBCEL, TBCK, TBK1, TBL1X, TBL3, TBP, TBPL1, TBX6, TCEA1, TCEANC, TCEANC2, TCERG1, TCF12, TCF3, TCN2, TCOF1, TCP1, TCP11L1, TDG, TDP1, TDP2, TDRD3,
TDRD5, TDRD7, TDRKH, TEAD3, TEAD4, TEC, TECPR1, TECPR2, TEDC1, TEDC2, TEFM, TEN1, TEN1-CDK3, TENT2, TEP1, TEPSIN, TERC, TERF1, TERF2, TERF2IP, TES, TESK1, TESK2, TEX10, TEX14,
TEX2, TEX22, TFAM, TFAP2C, TFAP4, TFB1M, TFB2M, TFE3, TFEB, TFF1, TFF3, TFG, TFIP11, TFPT, TFRC, TGDS, TGFA, TGFB1, TGFBR2, TGIF2, TGIF2-RAB5IF, TGOLN2, TGS1, THADA, THAP1,
THAP10, THAP11, THAP12, THAP2, THAP3, THAP4, THAP5, THAP6, THAP7, THAP7-AS1, THAP9, THBD, THBS3, THEM4, THEM6, THG1L, THNSL2, THOC2, THOC5, THOC6, THOC7, THRAP3, THSD1P1, THUMPD3, TIAL1,
TIAM1, TIFA, TIGAR, TIGD1, TIGD2, TIGD4, TIGD5, TIGD6, TIGD7, TIMCC, TIMELESS, TIMM10, TIMM10B, TIMM13, TIMM17A, TIMM17B, TIMM21, TIMM22, TIMM29, TIMM50, TIMM8A, TIMM8B, TIMM9, TIMMDC1, TINF2,
TIPARP, TIPARP-AS1, TIPIN, TIPRL, TIRAP, TJP1, TJP2, TK2, TKFC, TKT, TLCD5, TLE5, TLK2, TLN1, TLNRD1, TM2D1, TM2D3, TM7SF3, TM9SF1, TM9SF2, TM9SF3, TM9SF4, TMA16, TMA7, TMBIM4,
TMBIM6, TMC4, TMC8, TMCO1, TMED1, TMED10, TMED2, TMED3, TMED5, TMED7, TMED7-TICAM2, TMED8, TMED9, TMEM101, TMEM102, TMEM105, TMEM106A, TMEM106B, TMEM109, TMEM11, TMEM115, TMEM116, TMEM120A, TMEM121, TMEM126A,
TMEM126B, TMEM127, TMEM128, TMEM129, TMEM138, TMEM144, TMEM147, TMEM14B, TMEM14C, TMEM154, TMEM160, TMEM161A, TMEM161B, TMEM167A, TMEM167B, TMEM175, TMEM179B, TMEM181, TMEM183A, TMEM183BP, TMEM184A, TMEM184C, TMEM185B, TMEM186, TMEM187,
TMEM191A, TMEM192, TMEM198, TMEM198B, TMEM203, TMEM205, TMEM208, TMEM209, TMEM214, TMEM216, TMEM222, TMEM223, TMEM230, TMEM234, TMEM238, TMEM242, TMEM243, TMEM245, TMEM248, TMEM256, TMEM256-PLSCR3, TMEM258, TMEM259, TMEM260, TMEM267,
TMEM268, TMEM33, TMEM35B, TMEM38A, TMEM39A, TMEM39B, TMEM41A, TMEM41B, TMEM43, TMEM44, TMEM50A, TMEM53, TMEM59, TMEM60, TMEM67, TMEM68, TMEM69, TMEM79, TMEM80, TMEM87A, TMEM87B, TMEM91, TMEM94, TMEM9B, TMF1,
TMLHE, TMOD3, TMPPE, TMSB10, TMTC3, TMUB1, TMUB2, TMX2, TMX2-CTNND1, TMX3, TNFAIP1, TNFAIP3, TNFRSF10A, TNFRSF10A-DT, TNFRSF1A, TNFSF15, TNFSF9, TNIP2, TNK2, TNKS, TNKS2, TNPO2, TNPO3, TNRC6A, TNRC6B,
TNS2, TOB1, TOB2, TOB2P1, TOE1, TOGARAM1, TOM1, TOM1L2, TOMM20, TOMM20L, TOMM22, TOMM34, TOMM40, TOMM5, TOMM6, TOMM7, TOMM70, TOP1MT, TOP3A, TOP3B, TOPBP1, TOPORS, TOR1A, TOR1AIP1, TOR1AIP2,
TOR1B, TOR2A, TOR3A, TOX4, TP53, TP53BP1, TP53BP2, TP53I3, TP53RK, TP53TG1, TPBG, TPCN1, TPD52L1, TPD52L2, TPGS1, TPI1P2, TPK1, TPP2, TPR, TPRG1L, TPRKB, TPRN, TPT1, TPX2, TRA2B,
TRADD, TRAF1, TRAF2, TRAF3IP2-AS1, TRAF4, TRAF6, TRAF7, TRAFD1, TRAIP, TRAK2, TRAM2, TRAPPC1, TRAPPC10, TRAPPC11, TRAPPC12, TRAPPC13, TRAPPC14, TRAPPC2, TRAPPC2B, TRAPPC4, TRAPPC6B, TRAPPC8, TRAPPC9, TRDMT1, TRERF1,
TRIB1, TRIB3, TRIM11, TRIM13, TRIM14, TRIM16, TRIM23, TRIM24, TRIM25, TRIM35, TRIM4, TRIM41, TRIM44, TRIM46, TRIM52, TRIM56, TRIM59, TRIM9, TRIO, TRIP10, TRIP11, TRIP12, TRIP13, TRIP4, TRIQK,
TRMO, TRMT1, TRMT10A, TRMT10B, TRMT10C, TRMT11, TRMT112, TRMT13, TRMT1L, TRMT2A, TRMT44, TRMT5, TRMT6, TRMT61A, TRMT61B, TRMU, TRNAU1AP, TRNT1, TROAP, TRPC4AP, TRPT1, TRRAP, TRUB2, TSACC, TSC1,
TSC2, TSC22D2, TSC22D4, TSEN15, TSEN54, TSFM, TSG101, TSGA10, TSHZ1, TSLIG1, TSLIG2, TSLIG3A, TSLIG3B, TSLIG3C, TSNARE1, TSNAX, TSNAX-DISC1, TSNAXIP1, TSPAN31, TSPAN6, TSPYL4, TSR1, TSR3, TSSC4, TSSK6,
TSTD1, TSTD2, TTC1, TTC12, TTC13, TTC14, TTC16, TTC17, TTC19, TTC21A, TTC21B, TTC23, TTC23L, TTC28-AS1, TTC31, TTC33, TTC4, TTC41P, TTC5, TTC8, TTC9C, TTF1, TTF2, TTI1, TTI2,
TTK, TTLL1, TTLL12, TTLL4, TTLL5, TTPAL, TUBA1B, TUBA1C, TUBB4B, TUBG1, TUBGCP2, TUBGCP3, TUBGCP4, TUBGCP6, TUFM, TUG1, TULP2, TUSC1, TUSC2, TUSC3, TUT1, TUT7, TVP23B, TWF1, TWNK,
TXLNA, TXLNG, TXN, TXN2, TXNDC11, TXNDC12, TXNDC17, TXNDC5, TXNDC9, TXNL1, TXNL4B, TXNRD2, TYK2, TYMS, TYMSOS, TYW1, TYW1B, TYW2, TYW3, TYW5, U2AF1, U2AF1L4, U2AF2, U2SURP, UACA,
UBA2, UBA52, UBA6, UBAC1, UBAC2, UBAC2-AS1, UBALD1, UBALD2, UBAP2, UBAP2L, UBB, UBC, UBE2B, UBE2D1, UBE2D2, UBE2E1, UBE2E3, UBE2F, UBE2F-SCLY, UBE2G1, UBE2G2, UBE2J2, UBE2K, UBE2L3, UBE2M,
UBE2N, UBE2Q1, UBE2Q2P1, UBE2R2, UBE2S, UBE2V1, UBE2V2, UBE2Z, UBE3B, UBE4A, UBE4B, UBFD1, UBIAD1, UBL3, UBL5, UBL7, UBLCP1, UBN2, UBOX5, UBP1, UBQLN4, UBR1, UBR2, UBR4, UBR5,
UBR7, UBXN1, UBXN2B, UBXN4, UBXN6, UBXN8, UCHL5, UCK1, UCK2, UCKL1, UEVLD, UFC1, UFD1, UFL1, UFM1, UFSP1, UGCG, UGDH, UGGT1, UGGT2, UGP2, UHMK1, UHRF2, ULK3, ULK4,
UMPS, UNC45A, UNC50, UNG, UNK, UPF2, UPF3B, UQCC1, UQCC3, UQCC5, UQCC6, UQCR10, UQCR11, UQCRFS1, UQCRH, UQCRQ, URB1, URB1-DT, URB2, URM1, USB1, USE1, USF1, USF3, USP1,
USP10, USP11, USP16, USP19, USP20, USP22, USP24, USP3, USP30, USP33, USP34, USP36, USP37, USP38, USP39, USP4, USP40, USP42, USP48, USP5, USP8, USP9X, USPL1, UTP11, UTP14A,
UTP15, UTP18, UTP20, UTP23, UTP25, UTP3, UTP4, UTP6, UTS2B, UVRAG, UVSSA, UXT, VAC14, VAMP1, VAMP3, VAMP4, VAMP5, VANGL1, VAV2, VCF1, VCF2, VCP, VCPIP1, VCPKMT, VEZF1,
VEZT, VHL, VIPAS39, VIRMA, VKORC1, VMA12, VMA21, VMA22, VMP1, VOPP1, VPS11, VPS13B, VPS16, VPS18, VPS25, VPS26A, VPS26B, VPS26C, VPS33A, VPS33B, VPS35L, VPS36, VPS37A, VPS37B, VPS37C,
VPS37D, VPS39, VPS41, VPS45, VPS4B, VPS53, VPS72, VPS8, VPS9D1, VRK1, VRK3, VSIG10, VTA1, VTI1A, VTI1B, VTRNA1-1, VTRNA1-2, VTRNA1-3, VWA8, WAC, WAPL, WARS1, WASF1, WASF2, WASH2P,
WASHC3, WASHC4, WASHC5, WASL, WBP1, WBP11, WBP1L, WBP2, WBP4, WDCP, WDFY2, WDFY3, WDFY3-AS2, WDHD1, WDPCP, WDR1, WDR11, WDR12, WDR18, WDR24, WDR25, WDR26, WDR27, WDR3, WDR31,
WDR35, WDR36, WDR37, WDR4, WDR41, WDR43, WDR44, WDR45B, WDR48, WDR53, WDR54, WDR55, WDR5B, WDR7, WDR70, WDR73, WDR74, WDR75, WDR76, WDR81, WDR83OS, WDR87, WDR89, WDR90, WDR93,
WDSUB1, WDTC1, WEE1, WFDC2, WFDC3, WHRN, WIPF2, WIPI1, WIPI2, WNT3, WRAP53, WRAP73, WRNIP1, WTAP, WWOX, WWP2, XAB2, XBP1, XIAP, XKR6, XKR7, XKR8, XKR9, XPC, XPNPEP3,
XPO1, XPO5, XPO6, XPO7, XPOT, XRCC2, XRCC3, XRCC4, XRCC5, XRCC6, XRN1, XRN2, XTBD1, XXYLT1, YAE1, YAF2, YAP1, YARS1, YARS2, YBEY, YBX1, YBX3, YDJC, YEATS4, YES1,
YIF1A, YIPF1, YIPF2, YIPF3, YIPF4, YIPF5, YJU2, YJU2B, YKT6, YLPM1, YME1L1, YPEL2, YRDC, YTHDC1, YTHDF1, YTHDF2, YTHDF3, YWHAB, YWHAE, YWHAZ, YY1, YY1AP1, ZBBX, ZBED11, ZBED4,
ZBED5, ZBED6, ZBED8L, ZBTB1, ZBTB11, ZBTB17, ZBTB2, ZBTB20, ZBTB25, ZBTB26, ZBTB3, ZBTB34, ZBTB35, ZBTB37, ZBTB4, ZBTB40, ZBTB43, ZBTB45, ZBTB48, ZBTB49, ZBTB5, ZBTB6, ZBTB7A, ZBTB7B, ZC2HC1A,
ZC3H10, ZC3H11A, ZC3H13, ZC3H15, ZC3H18, ZC3H3, ZC3H4, ZC3H6, ZC3H7A, ZC3HAV1, ZC3HC1, ZCCHC10, ZCCHC17, ZCCHC3, ZCCHC4, ZCCHC7, ZCCHC8, ZCCHC9, ZCRB1, ZCWPW1, ZDBF2, ZDHHC11, ZDHHC12, ZDHHC13, ZDHHC16,
ZDHHC17, ZDHHC21, ZDHHC23, ZDHHC24, ZDHHC4, ZDHHC5, ZDHHC6, ZDHHC7, ZDHHC8, ZER1, ZFAND2A, ZFAND4, ZFAS1, ZFAT, ZFC3H1, ZFP14, ZFP3, ZFP36, ZFP36L1, ZFP36L2, ZFP41, ZFP62, ZFP64, ZFP91, ZFP91-CNTF,
ZFPL1, ZFPM1, ZFX, ZFYVE1, ZFYVE16, ZFYVE21, ZFYVE26, ZFYVE27, ZFYVE9, ZG16B, ZGPAT, ZGRF1, ZHX1, ZHX1-C8orf76, ZHX2, ZKSCAN1, ZKSCAN2, ZKSCAN3, ZKSCAN4, ZKSCAN5, ZKSCAN8, ZMAT2, ZMAT3, ZMAT5, ZMIZ1,
ZMPSTE24, ZMYM5, ZMYND12, ZNF100, ZNF101, ZNF107, ZNF112, ZNF114, ZNF12, ZNF121, ZNF133, ZNF134, ZNF136, ZNF138, ZNF140, ZNF141, ZNF142, ZNF143, ZNF148, ZNF155, ZNF16, ZNF160, ZNF165, ZNF169, ZNF17,
ZNF174, ZNF18, ZNF180, ZNF181, ZNF182, ZNF184, ZNF189, ZNF195, ZNF197, ZNF2, ZNF20, ZNF200, ZNF202, ZNF205, ZNF211, ZNF213, ZNF219, ZNF22, ZNF22-AS1, ZNF221, ZNF222, ZNF223, ZNF224, ZNF225, ZNF226,
ZNF227, ZNF229, ZNF23, ZNF230, ZNF233, ZNF234, ZNF235, ZNF239, ZNF24, ZNF250, ZNF251, ZNF252P, ZNF252P-AS1, ZNF254, ZNF256, ZNF26, ZNF263, ZNF266, ZNF267, ZNF268, ZNF271P, ZNF273, ZNF274, ZNF275, ZNF276,
ZNF277, ZNF280D, ZNF283, ZNF284, ZNF285, ZNF3, ZNF30, ZNF302, ZNF304, ZNF317, ZNF318, ZNF319, ZNF32, ZNF322, ZNF324, ZNF324B, ZNF326, ZNF331, ZNF333, ZNF335, ZNF337, ZNF33A, ZNF34, ZNF343, ZNF345,
ZNF35, ZNF350, ZNF354B, ZNF354C, ZNF367, ZNF384, ZNF391, ZNF394, ZNF396, ZNF397, ZNF398, ZNF408, ZNF41, ZNF410, ZNF414, ZNF416, ZNF417, ZNF418, ZNF419, ZNF420, ZNF425, ZNF429, ZNF43, ZNF430, ZNF431,
ZNF432, ZNF436, ZNF436-AS1, ZNF44, ZNF441, ZNF442, ZNF443, ZNF444, ZNF446, ZNF45, ZNF451, ZNF460, ZNF461, ZNF467, ZNF473, ZNF48, ZNF480, ZNF484, ZNF485, ZNF487, ZNF490, ZNF492, ZNF493, ZNF496, ZNF497,
ZNF500, ZNF503, ZNF503-AS2, ZNF506, ZNF510, ZNF511, ZNF512, ZNF517, ZNF518A, ZNF524, ZNF525, ZNF528, ZNF530, ZNF543, ZNF544, ZNF546, ZNF547, ZNF548, ZNF549, ZNF551, ZNF552, ZNF555, ZNF557, ZNF561, ZNF562,
ZNF564, ZNF567, ZNF568, ZNF569, ZNF57, ZNF570, ZNF572, ZNF573, ZNF574, ZNF576, ZNF579, ZNF580, ZNF581, ZNF584, ZNF585A, ZNF585B, ZNF586, ZNF587, ZNF589, ZNF593, ZNF594, ZNF595, ZNF596, ZNF597, ZNF598,
ZNF599, ZNF600, ZNF605, ZNF606, ZNF610, ZNF611, ZNF613, ZNF616, ZNF619, ZNF620, ZNF621, ZNF622, ZNF623, ZNF625, ZNF625-ZNF20, ZNF628, ZNF629, ZNF641, ZNF646, ZNF653, ZNF658, ZNF668, ZNF669, ZNF670, ZNF670-ZNF695,
ZNF672, ZNF674, ZNF678, ZNF680, ZNF682, ZNF684, ZNF687, ZNF689, ZNF691, ZNF692, ZNF695, ZNF696, ZNF697, ZNF7, ZNF70, ZNF700, ZNF701, ZNF703, ZNF706, ZNF707, ZNF708, ZNF718, ZNF721, ZNF724, ZNF726,
ZNF736, ZNF738, ZNF74, ZNF740, ZNF747, ZNF749, ZNF75A, ZNF76, ZNF764, ZNF766, ZNF767P, ZNF768, ZNF770, ZNF772, ZNF773, ZNF774, ZNF775, ZNF776, ZNF778, ZNF780A, ZNF780B, ZNF782, ZNF783, ZNF785, ZNF787,
ZNF789, ZNF79, ZNF790, ZNF791, ZNF792, ZNF799, ZNF800, ZNF805, ZNF808, ZNF81, ZNF814, ZNF815P, ZNF816, ZNF816-ZNF321P, ZNF823, ZNF829, ZNF83, ZNF830, ZNF836, ZNF837, ZNF84, ZNF841, ZNF846, ZNF85, ZNF850,
ZNF860, ZNF862, ZNF875, ZNF880, ZNF91, ZNF93, ZNF98, ZNFX1, ZNHIT1, ZNHIT2, ZNHIT3, ZNHIT6, ZNRD2, ZNRF1, ZPBP, ZPR1, ZRANB2, ZRANB3, ZRSR2, ZSCAN16, ZSCAN2, ZSCAN20, ZSCAN21, ZSCAN22, ZSCAN25,
ZSCAN26, ZSCAN29, ZSCAN30, ZSCAN31, ZSCAN32, ZSCAN9, ZSWIM3, ZSWIM6, ZSWIM7, ZSWIM8, ZUP1, ZW10, ZWILCH, ZYX, ZZEF1, ZZZ3
